positive regulation of gap junction assembly (GO:1903598)
Homo sapiens, miEAA, GO Annotations indirect mature

microRNAs (71):
hsa-miR-584-3p, hsa-miR-208b-5p, hsa-miR-194-5p, hsa-miR-670-3p, hsa-miR-3973, hsa-miR-4514, hsa-miR-199a-5p, hsa-miR-4644, hsa-miR-660-3p, hsa-miR-520g-3p, hsa-miR-5004-3p, hsa-miR-99b-5p, hsa-miR-4463, hsa-miR-4306, hsa-miR-5193, hsa-miR-4517, hsa-miR-4722-5p, hsa-miR-7-5p, hsa-miR-6792-3p, hsa-miR-6749-3p, hsa-miR-4645-5p, hsa-miR-4796-3p, hsa-miR-1911-3p, hsa-miR-4428, hsa-miR-3201,
hsa-miR-6077, hsa-miR-208a-5p, hsa-miR-520h, hsa-miR-124-3p, hsa-miR-106b-5p, hsa-miR-106a-5p, hsa-miR-519d-3p, hsa-miR-627-3p, hsa-miR-766-5p, hsa-miR-20b-5p, hsa-miR-1238-3p, hsa-miR-548u, hsa-miR-218-5p, hsa-miR-3609, hsa-miR-107, hsa-miR-4691-5p, hsa-miR-4673, hsa-miR-3140-3p, hsa-miR-338-5p, hsa-miR-6165, hsa-miR-571, hsa-miR-1261, hsa-miR-7161-5p, hsa-miR-556-5p, hsa-miR-203a-3p,
hsa-miR-548ah-5p, hsa-miR-192-5p, hsa-miR-335-5p, hsa-miR-8087, hsa-miR-20a-5p, hsa-miR-93-5p, hsa-miR-4277, hsa-miR-185-5p, hsa-miR-6753-5p, hsa-miR-526b-3p, hsa-miR-4692, hsa-miR-17-5p, hsa-miR-873-5p, hsa-miR-26b-5p, hsa-miR-4444, hsa-miR-34b-5p, hsa-miR-6079, hsa-miR-34c-5p, hsa-miR-103a-3p, hsa-miR-4468, hsa-miR-4791
